Organism: Sus scrofa
Source: Gene Ontology annotations
Aspect: cellular component
Evidence codes: IEA electronic annotation

Genes annotated directly (1):
- JUP (junction plakoglobin): part of, IEA

GO term: gamma-catenin-TCF7L2 complex
A protein complex that contains gamma-catenin and TCF7L2 (TCF4), binds to the TCF DNA motif within a promoter element, and is involved in the regulation of WNT target gene transcription.
Identifier: GO:0071665
Synonyms: gamma-catenin-TCF4 complex; plakoglobin-TCF4 complex
Parent terms: is a catenin-TCF7L2 complex
